GO term: MDA-5 signaling pathway
Species: Bos taurus
Database: Gene Ontology annotations
Description: The series of molecular signals initiated by the binding of dsRNA from another organism to the cytoplasmic pattern recognition receptor (PRR) MDA-5 (also known as IFIH1). MDA-5 detects RNA synthesized during viral replication or shed by non-viral pathogens, and triggers a signaling pathway to protect the host against infection, for example by inducing the expression of cytokines.
Identifier: GO:0039530
Synonyms: IFIH1 signaling pathway; MDA-5 signalling pathway; melanoma differentiation-associated gene 5 signaling pathway
Parent terms: is a cytoplasmic pattern recognition receptor signaling pathway
Aspect: biological process
Evidence codes: IEA electronic annotation

Genes annotated directly (1):
- IFIH1 (interferon induced with helicase C domain 1): involved in, IEA
